# DCDC2B

Organism: Homo sapiens
Source: miEAA, NPInter mature

microRNAs (18):
hsa-miR-1224-3p, hsa-miR-136-3p, hsa-miR-145-3p, hsa-miR-149-3p, hsa-miR-22-3p, hsa-miR-296-3p, hsa-miR-3064-3p, hsa-miR-3139, hsa-miR-326, hsa-miR-330-3p, hsa-miR-485-3p, hsa-miR-491-3p, hsa-miR-5195-3p, hsa-miR-6504-3p, hsa-miR-6884-5p, hsa-miR-6893-3p, hsa-miR-760, hsa-miR-874-3p
